Disease: Alport syndrome
Species: Homo sapiens
Database: GenCC gene-disease validity submissions
Identifier: MONDO:0018965

Genes (3):
- COL4A3 (collagen type IV alpha 3 chain): definitive (semidominant, ClinGen) PMID:7987396 PMID:14507670; definitive (semidominant, Natera)
- COL4A4 (collagen type IV alpha 4 chain): definitive (semidominant, ClinGen) PMID:7987396 PMID:9195222; definitive (semidominant, Natera)
- COL4A5 (collagen type IV alpha 5 chain): definitive (x-linked, ClinGen) PMID:10563487 PMID:14993485; definitive (x-linked, G2P) PMID:1474765 PMID:2349482
